Set: PMC7214151 F3
Species: Homo sapiens
Database: Enrichr library PFOCR Pathways 2023
Study: PMC7214151
Set type: genes read from a pathway figure of a published paper
Resource: https://pfocr.wikipathways.org/

Genes (10):
TGFBR2, HTRA1, TGFB1, LATS1, DDR2, LATS2, SMAD4, MMP13, SMAD3, SMAD2
